# CACCGGG

Organism: Rattus norvegicus
Source: miEAA, miRBase Seed family mature

microRNAs (1):
rno-miR-181d-3p
